GO term: cytoplasmic ribonucleoprotein granule
Species: Sus scrofa
Database: Gene Ontology annotations
Description: A ribonucleoprotein granule located in the cytoplasm.
Identifier: GO:0036464
Parent terms: is a ribonucleoprotein granule; part of cytoplasm
Child terms with annotated genes: P-body (59); cytoplasmic stress granule (68); chromatoid body (9); P granule (20); cytoplasmic U snRNP body (1); neuronal ribonucleoprotein granule (4)
Aspect: cellular component
Evidence codes: IBA biological aspect of ancestor; IDA direct assay; IEA electronic annotation

Genes annotated directly (3):
- RBM20 (RNA binding motif protein 20): located in, IDA PMID:33188278; IEA
- ZC3H12D (zinc finger CCCH-type containing 12D): is active in, IBA | located in, IEA
- FXR1 (FMR1 autosomal homolog 1): is active in, IEA | located in, IEA

Genes annotated directly: located in, IEA (40):
FXR2, EDC3, BTBD1, BTBD2, YTHDF2, ZAR1L, TUT4, ACTB, TDRD7, POLDIP3, FMR1, RPLP0, LSM14B, STAU1, LOC102165761, SQSTM1, ZAR1, DCP1A, EIF4ENIF1, DHX9, LSM14A, EDC4, PABPC1, IQGAP1, MYH1,
UPF1, CDC42, MAP1LC3C, TUBB, DCP2, DYNC1I1, SMG5, NCL, ASZ1, SERPINB1, PSMC2, RPL28, RPS4X, INA, RPL6

Genes annotated directly: is active in, IBA (6):
- AGO2 (argonaute RISC catalytic component 2)
- AGO3 (argonaute RISC catalytic component 3)
- KHNYN (KH and NYN domain containing)
- NYNRIN (NYN domain and retroviral integrase containing)
- ZC3H12B (zinc finger CCCH-type containing 12B)
- ZC3H12C (zinc finger CCCH-type containing 12C)

Further genes annotated to more specific terms (121):
A0A287A1E6, A0A287A3I4, A0A4X1SFU0, A0A5G2QX73, A0A5G2QZJ6, A0A8D1IP51, A0A8W4FJB2, AICDA, ANG, ARC, ATXN2, ATXN2L, CAPRIN1, CARHSP1, CASC3, CNOT1, CNOT3, CNOT9, CSDE1, DCP1B, DCPS, DDX1, DDX19B, DDX25, DDX3X,
DDX4, DIS3L2, DYRK3, EIF2S1, EIF4E2, EIF4EBP2, EIF4G1, ENDOV, FAM184A, G3BP1, G3BP2, GARRE1, GIGYF2, GTSF1, HABP4, HECA, HELZ, HELZ2, HIPK2, IGF2BP1, IGF2BP2, IGF2BP3, KPNB1, LARP1B, LIMD1,
LOC100524144, LSM1, LSM10, LSM4, MAEL, MBNL1, MCRIP1, MCRIP2, MEX3A, MEX3B, MOV10, NANOS2, NBDY, NOCT, NUFIP2, OGFOD1, PABPC1L, PABPC4L, PABPC5, PAN2, PAN3, PATL1, PIWIL1, PIWIL2, PIWIL3,
PKP1, PNRC2, PRKAA2, PRRC2A, PSMA2, PSMA4, PSMA6, PTBP1, PUM1, PUM2, RBPMS, RBPMS2, RC3H1, RC3H2, RNF135, ROCK1, RPTOR, SAMD4B, SHFL, SMG1, SNRPG, SPG11, SSB, STAU2, TDRD1,
TDRD5, TDRD6, TDRD9, TDRKH, TIA1, TIAL1, TNRC6A, TNRC6B, TNRC6C, TRIM21, TRIM25, TRIM71, UHMK1, USP5, VCP, WTIP, YBX1, YTHDF1, YTHDF3, ZFAND1, ZNFX1
